Organism: Homo sapiens
Source: ChEA3 tissue library, prostate
Content: genes co-expressed with the factor in samples of this tissue

Co-expressed genes (300):
MBTPS2, EIF1AX, SCML1, C5orf24, EIF2S3, JADE3, AMMECR1, DHFR, MORF4L2, SMIM10L1, HSPD1, PAICS, FRG1BP, MBLAC2, MTPN, VAMP7, RFXAP, SCML2, UQCC6, GTF2H3, PRPS1, POLR3F, EPRS1, STRAP, MAGT1,
ENOPH1, VBP1, MRPS35, MIS12, OSBP, FAM199X, UBE2V2, VKORC1L1, THAP10, PRRC1, RMI1, SLC25A14, SELENOI, TIGD7, PRELID3B, PPAT, PTGES3, CNOT6, YWHAE, TAF9B, RPAP3, SMKR1, FARSB, NPM1, C9orf43,
TCP1, AIFM1, KIF4A, FH, CAAP1, TRMT10A, GRSF1, RTN3, ETF1, UBQLN2, IFT56, GTF2A1, PABIR2, SPIN4, NUS1, MTDH, PHTF2, ZNF770, YWHAG, MMGT1, MAGEA2B, CHPT1, TRUB1, CS, DCK,
CBX3, TMED7, DLD, SPDL1, PHF6, GHITM, PSMD10, CCT2, CCT6A, LARP4, MRFAP1, TDG, HTATSF1, ATIC, PEX12, PET117, POLA1, NARS1, TFAM, DLAT, RCN2, TMEM97, ATL3, FANCI, APEX2,
SMIM13, FBXO45, UBE2K, NOLC1, DNAJC25, CCDC47, TMED2, E2F3, NUP62CL, FIGNL1, TXNL4A, RP11-564D11.3, GRPEL1, HAUS6, ARMC1, PUS3, PBK, ASNS, GZF1, IDH3A, SSR3, PABPC1, TOP1, HSDL2, ATG4A,
CTR9, MGME1, FAHD1, TSFM, EIF2S2, BRI3BP, CISD2, BLMH, XPOT, SPIN2B, DNM1L, ABCB7, CDC23, SMNDC1, CKAP5, SMIM15, HNRNPA1P16, ZBTB6, GARS1, AGGF1, AVPR1B, KIFBP, TRMT10C, WSB2, BPNT2,
SMC1A, ZBTB33, FASTKD5, PSMD12, EPB41L4B, CDC6, RAB14, CDK1, CKAP2, FECH, LRRC58, NAA50, ZHX1, ABCD1, PFKFB1, NKRF, PIH1D2, UBQLN1, TIGD2, USP14, MCAT, FBXW11, CCNA2, PDXP, GOT1,
PMPCB, SSX2IP, DDX21, IL17D, ATP5F1B, EN2, C1DP1, MOSPD1, HSPA13, CUL5, ASNSP1, ARL6IP1, PDHA1, COPS3, UTP23, PDHX, IPO7, DHX33, ZNF287, PIGW, EID2, SCOC, RC3H2, CYP2C18, CCT8,
TSLIG3B, C5orf15, ZNF887P, CCNE2, ARL1, FAF2, NCAPG2, NOL11, HMMR, TXLNG, API5, YEATS4, PIERCE1, SLC25A15, CENPU, RPA1, PURB, LARS2, GGCT, POLR1F, APEH, PFKM, SLC25A11, MAGEA3, CUL4B,
CSAG3, RBM18, NALF2, TAF5, MRPS16, MTFR1, HCCS, HSF2, CLGN, ABHD10, CYCS, ERI2, POLE3, ORC5, MAGEE1, XRCC6, RHOT1, FANCF, TSNAX, SAXO6, CSAG1, MAD2L1, SLF1, IMMT, POGLUT2,
SEPHS1, ANKRD18EP, KLHL8, DHX36, OXCT1, HDAC2, ABITRAM, SFXN1, TBCA, PPP6C, HIRIP3, DENR, ASPHD1, GTPBP10, SEC61A1, RP11-496I2.5, C8orf33, ELK1, GABRB3, PACSIN1, UQCRC2, TWF1, GTPBP4, C4orf46, GSPT2,
HNRNPK, TIMELESS, GPN3, CDK16, EDA, TMEM106C, JPT1, IPO8, WNT10B, SUZ12, RRM1, HSD17B10, DARS2, MTMR1, MSL3, NECAP1, NEIL2, TMEM186, TMX2, CYP2C19, PHGDH, DIAPH3, RAD21, NAA20, SEC23B

Transcription factor: YY2 (YY2 transcription factor)
